# regulation of CD8-positive, alpha-beta cytotoxic T cell extravasation

Organism: Rattus norvegicus
Source: Gene Ontology annotations
Aspect: biological process
Evidence codes: ISO sequence orthology; ISS sequence or structural similarity

Any process that modulates the frequency, rate or extent of CD8-positive, alpha-beta cytotoxic T cell extravasation.

Genes annotated directly (1):
- Ripk3 (receptor-interacting serine-threonine kinase 3): involved in, ISS; ISO

Further genes annotated to more specific terms (1):
- Fadd (Fas associated via death domain)

Identifier: GO:2000452
Parent terms: is a regulation of CD8-positive, alpha-beta T cell extravasation
Regulates: regulates CD8-positive, alpha-beta cytotoxic T cell extravasation
Child terms with annotated genes: positive regulation of CD8-positive, alpha-beta cytotoxic T cell extravasation (1)
